# high-density lipoprotein particle receptor activity

Organism: Rattus norvegicus
Source: Gene Ontology annotations
Aspect: molecular function
Evidence codes: IBA biological aspect of ancestor; IEA electronic annotation; ISO sequence orthology; ISS sequence or structural similarity

Combining with a high-density lipoprotein particle and delivering the high-density lipoprotein into the cell via endocytosis.

Genes annotated directly (2):
- Ildr1 (immunoglobulin-like domain containing receptor 1): enables, IBA; IEA; ISO
- Scarb1 (scavenger receptor class B, member 1): enables, ISS; ISO

Identifier: GO:0070506
Synonyms: HDL receptor; high-density lipoprotein receptor activity
Parent terms: is a lipoprotein particle receptor activity
